Gene set: PMC4219921 F1
Species: Homo sapiens
Database: Enrichr library PFOCR Pathways 2023
Study: PMC4219921
Set type: genes read from a pathway figure of a published paper
Resource: https://pfocr.wikipathways.org/

Genes (12):
- CYP11A1 (cytochrome P450 family 11 subfamily A member 1)
- CYP11B1 (cytochrome P450 family 11 subfamily B member 1)
- CYP11B2 (cytochrome P450 family 11 subfamily B member 2)
- CYP17A1 (cytochrome P450 family 17 subfamily A member 1)
- HSD3B1 (hydroxy-delta-5-steroid dehydrogenase, 3 beta- and steroid delta-isomerase 1)
- HSD3B2 (hydroxy-delta-5-steroid dehydrogenase, 3 beta- and steroid delta-isomerase 2)
- STAR (steroidogenic acute regulatory protein)
- STS (steroid sulfatase)
- SULT2A1 (sulfotransferase family 2A member 1)
- SULT2A4
- SULT2A5
- SULT2A6
